B-WICH complex
Rattus norvegicus, Gene Ontology annotations

A chromatin remodeling complex that positively regulates histone H3 acetylation, in particular H3K9, by recruiting histone acetyltransferases to rDNA gene regions. Located in the nucleolus where it assembles on RNA Polymerase I (Pol I) and possibly on RNA Polymerase III (Pol III) promoter and coding regions during early G1 phase and activates the post-initiation phases of Pol I transcription. May also activate RNA Polymerase II (Pol II) gene transcription. In mammals, B-WICH contains the WICH complex core of BAZ1B and SMARCA5, additional protein subunits and possibly rRNAs. Although it contains several catalytic subunits it is not clear which functions are carried out by the complex itself.

Identifier: GO:0110016
Parent terms: is a SWI/SNF superfamily-type complex; part of nucleolus
Aspect: cellular component
Evidence codes: IBA biological aspect of ancestor; IEA electronic annotation; ISO sequence orthology

Genes annotated directly (3):
- Dek (DEK proto-oncogene): part of, IBA; ISO
- Mybbp1a (MYB binding protein 1a): part of, ISO
- Myo1c (myosin 1C): part of, ISO

Genes annotated directly: part of, IEA; ISO (5):
- Baz1b (bromodomain adjacent to zinc finger domain, 1B)
- Ddx21 (DExD-box helicase 21)
- Ercc6 (ERCC excision repair 6, chromatin remodeling factor)
- Sf3b1 (splicing factor 3b, subunit 1)
- Smarca5 (SNF2 related chromatin remodeling ATPase 5)
